Organism: Homo sapiens
Source: ChEA3 tissue library, liver
Content: genes co-expressed with the factor in samples of this tissue

Co-expressed genes (300):
RPS3AP46, RP11-350G24.2, CTD-2062F14.2, ELAVL3, GCM1, LMO3, RPGRIP1, EMX2, EFR3B, FAM76A, GPR85, MYOG, MTHFD2P1, CHST5, UBTFL9, PPM1N, GPATCH2, AC091493.1, KIAA1210, DNAJB5P1, RP11-113I24.1, HMGN1P14, LRRC37A, PGBD4, BCDIN3D,
DCUN1D3, PCDHB1, ZNF66, TRIM72, ADRB1, SYT14, RP11-43P5.1, RNASEH2B, ZNF688, FAM110D, EYA1, CELF5, RP11-93O17.2, CNR2, PPIL6, KLLN, DPP6, ZNF284, SCUBE1, GDPGP1, LLNLF-187D8.1, MYO3B, RP5-994D16.11, CSF2RA, MIR9-1HG,
SCRG1, PCNX2, FGF8, CD3G, WNT3, RP11-354K4.1, GABBR2, MSX1, AC008686.1, RP11-358L22.2, PDGFA, RP5-928E24.4, RPS2P45, SENP2, RP11-820K3.2, CYCSP35, KAT7, CACNA1A, HTATSF1P1, ABC7-42418200C9.1, SERAC1, FKBP9P1, CDKL1, C10orf67, MS4A2,
BROX, ZSWIM1, ALG14, RP11-435I10.5, SFI1, SPATA17, CRB1, RP11-451G4.2, RP11-154D6.2, DCLRE1C, GRIA4, USF1, ZNF333, TBR1, TOX4, OR7E148P, SRGAP2B, SLC26A4, CNKSR2, RP11-503N18.5, ZNF268, SLC60A2P1, RAD52, RSRC1, BAG4,
FBXL17, TIAL1, IL5RA, RP5-1106H14.1, GBP1P1, RP11-344N17.6, DDX43P1, RP11-346J10.3, CD47, RP11-584P21.4, BLTP3A, ZNF70, TRIML2, RP11-451O18.1, RBMXL3, ERHP1, FGF18, AC004386.4, RPL3, ZNF280B, RP11-308D16.1, RP11-185O21.1, DPPA4, PARD6B, TRO,
NEK8, RP5-1121H13.1, KRTAP5-4, FAF2P1, AC009506.2, NMD3, CCR4, SLC25A48, AC003002.6, SUMO2P6, MAPK6P4, ZNF527, MTCYBP15, AC104297.1, RP11-54I5.1, ATP5PBP7, RP11-708H21.1, FAM110B, CYP2T3P, TIMM50, CTD-2033A16.2, CFAP157, CDC42SE1, DBX1, SUZ12P1,
UBTFL11, RP5-862P8.3, GRM3, RP11-112L18.1, SLITRK2, AFG3L2P1, RP11-612J15.3, RP3-425C14.7, RNASEH1, RP11-477G18.1, PIGX, RPL7AP64, ZNF578, RP11-473P24.2, PPIAL4G, SHOX, SNHG33, AC083899.1, TNFRSF13C, KB-1247B1.1, RP11-537I16.2, EIF1AXP2, ZNF285, ARHGAP44, RAD54L2,
ZNF652, VDAC1P6, RP11-146N23.1, RP3-468K18.5, ANKS1B, RPL23A, RP3-468K18.7, ZDHHC15, RPS6P7, RIPPLY3, ZNF100, TRIM41, STAG2, RP11-540D14.8, NOP58, KXD1, MAGED4, HNRNPA1P54, RBM14-RBM4, C19orf44, NOP56, RP11-701H24.9, KB-1980E6.2, KCNK16, KCNJ3,
ZNF26, CDC5L, RAD51C, RHD, RP11-552E4.3, KLHL30, ERCC4, PHB2, LNP1, MON1B, ZNF546, RPL9P16, SDC3, SLC30A7, GS1-304P7.2, OR2A13P, TNFSF13B, PSG2, MMACHC, ZSCAN23, ATP4A, OR52W1, THEM7P, MARCKSL1P1, UBE2V1P2,
ZNF414, RP4-569D19.5, RP11-28P17.3, KCNA4, CEP83, CTD-2554C21.1, GDAP2, SLU7, OR7E55P, ZNF320, AC007325.3, AC023491.1, ADCY9, OPRK1, ATP8A2, MAB21L1, MIMS1, APOOP1, RPL34P18, HAUS5, CBLIF, CCNDBP1, AICDA, CTD-2049O17.1, RP11-529H22.1,
KIF3B, ANKRD13D, CELF4, NIFKP4, NABP1, CSKMT, ADNP, NXPE1, SAMD13, SAG, RP11-111M22.2, RPL6P21, SLITRK4, PPIE, BCL10, CEP152, H3C9P, AC080125.1, LRRC4C, C16orf54, RP11-346C16.1, RP4-713B5.2, PLAG1, GJD2, KHDC1,
SIX3, PTCHD3P3, RBFOX3, AC069368.3, HOXD12, NPM1P46, DAAM1, TAF1D, EEF1GP7, HINT3, CTC1, ZBTB8B, TNIP3, WDR36, SMARCC2, NCAM1, USP27X, DR1, IL1RAPL1, ANKRD20A18P, SNHG32, RANBP1, RP11-420K10.1, DNAJB12, MAPKBP1

Transcription factor: CPEB1 (cytoplasmic polyadenylation element binding protein 1)
